6-phosphofructokinase complex
Macaca mulatta, Gene Ontology annotations

A protein complex that possesses 6-phosphofructokinase activity; homodimeric, homooctameric, and allosteric homotetrameric forms are known.

Identifier: GO:0005945
Parent terms: is a transferase complex, transferring phosphorus-containing groups; part of cytosol
Aspect: cellular component
Evidence codes: IBA biological aspect of ancestor; IEA electronic annotation

Genes annotated directly (3):
- PFKL (phosphofructokinase, liver type): part of, IBA; IEA
- PFKM (phosphofructokinase, muscle): part of, IBA; IEA
- PFKP (phosphofructokinase, platelet): part of, IBA
